Organism: Candidozyma auris
Source: Gene Ontology annotations
Aspect: molecular function
Evidence codes: IEA electronic annotation

Genes annotated directly (1):
- B9J08_004858: enables, IEA

GO term: 1-alkyl-2-acetylglycerophosphocholine esterase activity
Catalysis of the reaction: a 1-O-alkyl-2-acetyl-sn-glycero-3-phosphocholine + H2O = 1-O-alkyl-sn-glycero-3-phosphocholine + acetate + H+.
Identifier: GO:0003847
Synonyms: 1-alkyl-2-acetyl-sn-glycero-3-phosphocholine acetohydrolase activity; 2-acetyl-1-alkylglycerophosphocholine esterase activity
Parent terms: is a carboxylic ester hydrolase activity
